Phenotype: Ileus
Species: Homo sapiens
Database: Human Phenotype Ontology gene annotations
Description: Acute obstruction of the intestines preventing passage of the contents of the intestines.
Identifier: HP:0002595
Synonyms: Gastrointestinal atony
Parent terms: is a Gastrointestinal dysmotility; is a Intestinal obstruction
Child terms with annotated genes: Paralytic ileus (4); Mechanical ileus (22)

Genes with this phenotype in their diseases (12):
- PPOX (protoporphyrinogen oxidase): Variegate porphyria (ORPHA:79473, occasional)
- WT1 (WT1 transcription factor): Desmoplastic small round cell tumor (ORPHA:83469, frequent)
- FCGR2A (Fc gamma receptor IIa): cystic fibrosis (OMIM:219700, 3/71)
- FOXP3 (forkhead box P3): Immune dysregulation-polyendocrinopathy-enteropathy-X-linked syndrome (ORPHA:37042, very rare); immune dysregulation-polyendocrinopathy-enteropathy-X-linked syndrome (OMIM:304790)
- KIF26A (kinesin family member 26A): cortical dysplasia, complex, with other brain malformations 11 (OMIM:620156, 1/4)
- SLC6A8 (solute carrier family 6 member 8): creatine transporter deficiency (OMIM:300352); X-linked creatine transporter deficiency (ORPHA:52503, frequent)
- EWSR1 (EWS RNA binding protein 1): Desmoplastic small round cell tumor (ORPHA:83469, frequent)
- TGFB1 (transforming growth factor beta 1): cystic fibrosis (OMIM:219700, 3/71)
- SOX10 (SRY-box transcription factor 10): Peripheral demyelinating neuropathy-central dysmyelinating leukodystrophy-Waardenburg syndrome-Hirschsprung disease (ORPHA:163746, very frequent); PCWH syndrome (OMIM:609136, 1/3)
- CFTR (CF transmembrane conductance regulator): cystic fibrosis (OMIM:219700, 3/71)
- CAVIN1 (caveolae associated protein 1): congenital generalized lipodystrophy type 4 (OMIM:613327)
- HMBS (hydroxymethylbilane synthase): Acute intermittent porphyria (ORPHA:79276, occasional)

Further genes annotated to more specific terms (22):
- SERPINA1 (serpin family A member 1)
- FAH (fumarylacetoacetate hydrolase)
- EDNRA (endothelin receptor type A)
- SLC18A3 (solute carrier family 18 member A3)
- MIF (macrophage migration inhibitory factor)
- MTRFR (mitochondrial translation release factor in rescue)
- CEACAM3 (CEA cell adhesion molecule 3)
- ARPC5 (actin related protein 2/3 complex subunit 5)
- SLC6A14 (solute carrier family 6 member 14)
- HMOX1 (heme oxygenase 1)
- GSTM3 (glutathione S-transferase mu 3)
- SLC26A9 (solute carrier family 26 member 9)
- HFE (homeostatic iron regulator)
- DCTN4 (dynactin subunit 4)
- GUCY2C (guanylate cyclase 2C)
- CLCA4 (chloride channel accessory 4)
- SLC11A1 (solute carrier family 11 member 1)
- CEACAM6 (CEA cell adhesion molecule 6)
- STX1A (syntaxin 1A)
- SLC9A3 (solute carrier family 9 member A3)
- KCNN4 (potassium calcium-activated channel subfamily N member 4)
- GCLC (glutamate-cysteine ligase catalytic subunit)
